# Exfoliation Syndrome

Organism: Homo sapiens
Source: DisGeNET, all sources
Class: Disease or Syndrome

Score 0.3 or more (6):
- LOXL1 (lysyl oxidase like 1)
- CACNA1A (calcium voltage-gated channel subunit alpha1 A)
- RBMS3 (RNA binding motif single stranded interacting protein 3)
- POMP (proteasome maturation protein)
- TLCD5 (TLC domain containing 5)
- AGPAT1 (1-acylglycerol-3-phosphate O-acyltransferase 1)

Score 0.1 to 0.3 (5):
- LYST (lysosomal trafficking regulator)
- LTBP2 (latent transforming growth factor beta binding protein 2)
- LOXL1-AS1 (LOXL1 antisense RNA 1)
- TBC1D21 (TBC1 domain family member 21)
- PML (PML nuclear body scaffold)

Score below 0.1, mostly text-mined (83):
- CLU (clusterin)
- ELN (elastin)
- TNF (tumor necrosis factor)
- MTHFR (methylenetetrahydrofolate reductase)
- CXCL8 (C-X-C motif chemokine ligand 8)
- CNTNAP2 (contactin associated protein 2)
- APOE (apolipoprotein E)
- CCN2 (cellular communication network factor 2)
- EGF (epidermal growth factor)
- IGF1 (insulin like growth factor 1)
- MGST1 (microsomal glutathione S-transferase 1)
- MMP9 (matrix metallopeptidase 9)
- PLXNA2 (plexin A2)
- CXCL11 (C-X-C motif chemokine ligand 11)
- SOD2 (superoxide dismutase 2)
- TLR4 (toll like receptor 4)
- ABCA1 (ATP binding cassette subfamily A member 1)
- ACTB (actin beta)
- AHSG (alpha 2-HS glycoprotein)
- ALDH1A1 (aldehyde dehydrogenase 1 family member A1)
- ABCC6 (ATP binding cassette subfamily C member 6)
- SERPINC1 (serpin family C member 1)
- CHI3L1 (chitinase 3 like 1)
- CPE (carboxypeptidase E)
- CRP (C-reactive protein)
- CRYBB2 (crystallin beta B2)
- FOXC1 (forkhead box C1)
- GC (GC vitamin D binding protein)
- GGT1 (gamma-glutamyltransferase 1)
- GLS (glutaminase)
- GSTM1 (glutathione S-transferase mu 1)
- GSTP1 (glutathione S-transferase pi 1)
- GSTT1 (glutathione S-transferase theta 1)
- TNC (tenascin C)
- IL6 (interleukin 6)
- KNG1 (kininogen 1)
- LOX (lysyl oxidase)
- MMP1 (matrix metallopeptidase 1)
- MMP2 (matrix metallopeptidase 2)
- MMP3 (matrix metallopeptidase 3)
- MT-CO2 (mitochondrially encoded cytochrome c oxidase II)
- MTHFD1 (methylenetetrahydrofolate dehydrogenase, cyclohydrolase and formyltetrahydrofolate synthetase 1)
- PAK3 (p21 (RAC1) activated kinase 3)
- PCNA (proliferating cell nuclear antigen)
- PHEX (phosphate regulating endopeptidase X-linked)
- PON1 (paraoxonase 1)
- PSMA5 (proteasome 20S subunit alpha 5)
- PTEN (phosphatase and tensin homolog)
- PTGS2 (prostaglandin-endoperoxide synthase 2)
- PEX19 (peroxisomal biogenesis factor 19)
- RBP3 (retinol binding protein 3)
- CCL2 (C-C motif chemokine ligand 2)
- CCL16 (C-C motif chemokine ligand 16)
- SOX2 (SRY-box transcription factor 2)
- TGFB1 (transforming growth factor beta 1)
- TGM2 (transglutaminase 2)
- UBB (ubiquitin B)
- WNT5A (Wnt family member 5A)
- DPM2 (dolichyl-phosphate mannosyltransferase subunit 2, regulatory)
- ATG5 (autophagy related 5)
- FBLN5 (fibulin 5)
- TXNRD2 (thioredoxin reductase 2)
- HPGDS (hematopoietic prostaglandin D synthase)
- CMPK1 (cytidine/uridine monophosphate kinase 1)
- MARCHF1 (membrane associated ring-CH-type finger 1)
- ATG16L1 (autophagy related 16 like 1)
- ATG2B (autophagy related 2B)
- XPO5 (exportin 5)
- SEMA6A (semaphorin 6A)
- OPA3 (outer mitochondrial membrane lipid metabolism regulator OPA3)
- COL18A1 (collagen type XVIII alpha 1 chain)
- SLCO6A1 (solute carrier organic anion transporter family member 6A1)
- CCDC167 (coiled-coil domain containing 167)
- GSTK1 (glutathione S-transferase kappa 1)
- MIR302D (microRNA 302d)
- GGTLC5P (gamma-glutamyltransferase light chain 5 pseudogene)
- MIR630 (microRNA 630)
- GGTLC3 (gamma-glutamyltransferase light chain family member 3)
- GGT2P (gamma-glutamyltransferase 2, pseudogene)
- GGTLC4P (gamma-glutamyltransferase light chain 4 pseudogene)
- MIR1304 (microRNA 1304)
- MIR3161 (microRNA 3161)
- MTCO2P12 (MT-CO2 pseudogene 12)

UMLS: C0206368
